Gene list: Aldosterone Renal Effects
Species: Homo sapiens
Database: Enrichr library Elsevier Pathway Collection
Set type: genes taking part in a curated pathway
Resource: http://www.transgene.ru/disease-pathways/

Genes (17):
- SLC12A3 (solute carrier family 12 member 3)
- SCNN1G (sodium channel epithelial 1 subunit gamma)
- SCNN1B (sodium channel epithelial 1 subunit beta)
- NR3C2 (nuclear receptor subfamily 3 group C member 2)
- NR3C1 (nuclear receptor subfamily 3 group C member 1)
- STK39 (serine/threonine kinase 39)
- TSC22D3 (TSC22 domain family member 3)
- KCNJ1 (potassium inwardly rectifying channel subfamily J member 1)
- WNK4 (WNK lysine deficient protein kinase 4)
- SGK1 (serum/glucocorticoid regulated kinase 1)
- OXSR1 (oxidative stress responsive kinase 1)
- WNK1 (WNK lysine deficient protein kinase 1)
- SLC12A1 (solute carrier family 12 member 1)
- WNK3 (WNK lysine deficient protein kinase 3)
- NEDD4L (NEDD4 like E3 ubiquitin protein ligase)
- RAF1 (Raf-1 proto-oncogene, serine/threonine kinase)
- SCNN1A (sodium channel epithelial 1 subunit alpha)
